Organism: Homo sapiens
Source: GTRD 20.06 (part 6 of 8)
Method: at least one ChIP-seq meta-cluster of the factor in the promoter, -1000 to +100 bp from the transcription start site

Bound genes, continued:
AP5B1, STRN3, ABCD3, MDH1B, LHX2, RHBG, WDR7, KSR2, ENSG00000281311, C20orf203, LINC01972, TMEM70, UBLCP1, DZIP1, ERFE, PPP1R3C, MTCH1, ALDH7A1, FAM41C, ADGRE2, LINC00972, PPP1R14C, COMMD1, AC092675.1, LRRC75B,
ATP6V0A2, MAG, RN7SKP134, C7orf25, AC078842.2, CHST4, ABHD12, NFKBIE, ENSG00000283321, CA14, RSBN1, ENSG00000203362, FOSL1, AL606760.2, SEC22B, NUTM2B-AS1, ATP2A1-AS1, FAM149A, OVCA2, STK25, SRXN1, CACNG4, AC012073.1, ENSG00000214111, VRK3,
AL357033.3, PKM, CYB5D2, TMEM63C, RNU6-919P, WFDC3, CHN1, ITGA4, MMP10, ANKRD65, KLHL17, AC107294.3, UNC5C, CC2D1A, RNPC3-DT, ENSG00000249282, PGGT1B, ILF2, AL354892.2, AC104794.3, RNU6-813P, NAA80, MRPL27, ATF7IP2, TEAD1,
ENSG00000267278, MMD, SCNN1B, CCDC144CP, ENSG00000207922, UBA7, GABPB1, FHIT, EMG1, TSPAN14, SNORD105B, ZC3HC1, ENSG00000253968, ARHGAP17, FERRY3, LOC124904048, AC016257.1, ENSG00000235021, RANGRF, ZNF845, TBC1D1, ENSG00000258569, ENSG00000215221, CIMIP2C, RAB27B,
KRT19, KIAA0319L, AP002358.1, DNAJB5, ENSG00000253257, AC108136.1, BPNT1, CCNC, ENSG00000261054, ENSG00000243402, ENSG00000278144, SLC25A1, ZNF324B, RPN2, PLD5, AC145124.1, MGRN1, ARL2-SNX15, FJX1, SEMA4G, AL513323.1, S1PR1, IGFBP3, ANXA5, RHOF,
TRIM71, TMEM234, ENSG00000250644, ENSG00000267422, KDM4C, ENSG00000227671, RPH3AL, ENSG00000259784, LINC00303, LURAP1L-AS1, ZFHX3, TMEM43, GPR176-DT, DDX31, ST6GALNAC4, LCMT2, CACNA1C-AS4, SIGIRR, GNA12, TPK1, H2AC17, RAD52, ECSIT, HTR7P1, C11orf98,
B9D1, LOC101928087, CCDC14, TARS3, ZC3H8, KRT80, KCNJ13, CDH13-AS2, SCTR-AS1, SNORD28, STX16, CLEC19A, ENSG00000217120, ENSG00000205464, DEPDC1-AS1, MIR128-1, MIR3925, ST3GAL4, ENSG00000279613, UBR5, VTRNA2-1, PPM1G, SLC10A7, RNU4-89P, MEIOC,
ENSG00000267063, GMDS, SENP2, AP1S2, ENSG00000242797, FBXO6, MIR5188, PUS10, HMGN4, LOC100288637, OSGEPL1-AS1, PMS2P3, ARHGEF6, ENSG00000272195, AC126763.1, ENSG00000223635, STX17, ENSG00000214195, PAPOLG, SF1, RPL7P30, ENSG00000271600, LGALS4, EPB41, THPO,
SLC39A1, BTBD6, SLC60A2-DT, DACT1, KCNJ2, PPP3CB, CCL11, RAI2, ENSG00000237298, MED11, ORC1, SMAD3-AS1, RN7SL280P, DRC1, ENSG00000216621, AC079610.1, CCDC89, SLC16A2, PNRC2, LINC00316, SOX17, ENSG00000242041, MBNL1, ENSG00000105793, ENSG00000178882,
ENSG00000237494, AC017015.2, CPT2, FAM247B, ERO1B, CYLD, GCNT2, UCA1, NPHP3-AS1, XDH, LOC124904917, SNORA75, BANP, SNORA21B, RPL30, ENSG00000264575, STK38L, RAB5IF, AP000911.1, AC025576.2, PRDM4, FAM120B, SDHAF3, RNU6-495P, CIMAP1B,
DLX3, WDR45B, MYG1, MID1IP1, PCDHGB7, UPK2, ENSG00000253852, LYSMD2, ENSG00000232498, DUSP14, KRT18, AL499627.1, TBX10, CFAP300, KRT7-AS, AC003988.1, SSR4, KIN, CHKB-CPT1B, PRSS37, CCN4, PLD3, RNA5S12, PI4KAP1, LINC02303,
JAK2, SLC25A27, HAMP, LOC391741, LRRTM3, H3C11, AJ003147.2, RPL26L1-AS1, RAC3, CYTH1, LRRN2, EXOSC7, TMEM169, GAPDHP50, RPLP2, EML5, TIMM23, ENSG00000279140, ATP6V0A1, ATP6V1B2, HSP90B1, RPGRIP1, SMPDL3B, IQGAP3, GDPGP1,
RBP1, AC233992.3, AC008403.3, ANO10, ATP6V1G2-DDX39B, AC007406.5, ADPRS, ENSG00000204685, TNFSF4, RAB5C, RAG1, KMT5A, AC020658.4, PRDX4, PCGF5, CEP97, RMI2, PXYLP1, KCTD14, CD59, RPL34P22, CHAF1B, ARL4C, TSEN34, PFKFB2,
PLXNB1, POMZP3, ENSG00000224110, KCNN4, IFI6, DIAPH1-AS1, NOAZFP, AC092338.1, AL807752.3, PLPP6, H1-0, ARHGEF38, ALG2, SENP6, CAPN5, KLHL12, ARL8B, CTNNBL1, LOC124904154, CYP1A1, UQCR11, CALCOCO2, AMD1, LIN9, TMEM140,
ENSG00000228274, ENSG00000271399, GBP5, PRKCH, LINC00574, SUZ12, AL603840.1, LIMK2, DSG2, VANGL2, CDK5RAP3P1, TBC1D9, PRKAR1B-AS1, ATP5MGP3, SKIC2, RRAGC, MRS2, LINC00310, CANX, PALM3, SMARCD3, LOLI1, NDUFB4, METTL5P4, ANGPTL1,
KAZN, XIRP2, INHA, TNFRSF19, LOC101927661, AL355490.2, SNAI2, PROC, ATP6V1F, THBS4, FYRD1, DPM2, ENSG00000250522, AC099518.6, RBM14, ASIC1, SNX3, ENSG00000188086, ZNF8-ERVK3-1, MUS81, RASSF5, AC136475.5, AC005008.2, ZNF703, HEXA,
LINC00662, TMED7, AC009495.3, PLK5, TNRC18, SIM2, TRPM4, NEK3, AF213884.3, MAP7D2, LINC01909, RNF207, NOMO3, AC105345.1, AC132219.1, CDKL5, TM4SF19, FBXO17, AP001107.5, GH2, MT-ND6, NECAB1, GNAT2, PITRM1, VSNL1,
RCAN3, LCN9, CFAP263, ENSG00000259060, LINC01968, ENSG00000258623, KDSR-DT, CSPP1, USO1, ODF2L, MKS1, LOC102724684, ZNF391, CDCA5, ZNF8, ORM1, NGLY1, NHERF2, CA2, SNX32, CCZ1P1, AL117378.2, GOLGA2P5, CELF3, AP001412.1,
ENSG00000280178, IGSF3, WDR35, AC127024.2, CELF5, ENSG00000231441, CCDC18, SYNC, BNIP3L, CLDN15, PVALEF, BICRAL, AL110115.2, CASKIN2, ESRP2, RPL26P8, AC092119.3, CATSPERB, HHATL-AS1, ZNF23, ENSG00000259450, MIR5700, KLHL13, KLHDC1, MAST3,
EDN2, LPP-AS2, COXFA4L2, ENSG00000250771, KCNN2, RGS14, ZNG1C, ENSG00000235200, AC074212.1, ADGRL2, SRGAP3, ANXA6, RPSAP18, SHF, ZHX3, MIR190A, JUP, ANXA11, ENSG00000233551, LOC105378305, FBF1, SPR, DRC3, C12orf75, TMEM11-DT,
ZNF521, THAP7-AS1, ENSG00000254124, GAS7, CSRNP1, IREB2, LOC105375992, MAP4K1-AS1, TRPC6P1, ENSG00000282278, AP3S2, SLC17A7, CRYGS, DR1, SNAP29, RNU6-678P, ENSG00000263963, MXI1, PLEKHG6, AP003680.1, ADAMTSL5, ENSG00000233766, TXNDC11, RN7SL2, RNF144A,
MELTF-AS1, ENSG00000267228, RSPO1, ENSG00000255409, GID4, ENSG00000280040, SNPH, SNRPG, C3orf38, SLC4A7, ENSG00000213050, PAPSS1, EXOSC8, AC007405.2, ENSG00000270558, WDR87, AL359258.2, ABCC2, MLLT1, AKAP8L, IRAK1BP1, IFT140, EDC3, ENSG00000271369, CCDC110,
TTC21A, AC010319.5, SMIM10L2A, MARK4, ANAPC5, IGHV1OR21-1, ACSL6-AS1, MIR3181, FAM187A, C10orf88B, ENSG00000280571, SLC4A5, LRRC24, MAF, ENSG00000268173, ENSG00000258325, VPS45, SMAD7, AC003982.1, ABRAXAS1, GANC, AC007405.3, NMRK1, ABCC11, TARS2,
CDK14, IBTK, OTUD6B-AS1, RPS3A, NDFIP2-AS1, ENSG00000260742, MORF4L1, ARID5B, RNF114, NDUFA3, PLEKHA2, AC012313.7, SCML2, UBL3, MESP2, MB21D2, DTD1, ENSG00000257097, SOX13, RNU6-1154P, NHS, CAMK4, ENSG00000267147, MOB1B, ZNF639,
MRPL52, TFE3, C4orf36, AC018521.3, AL513314.1, AC114401.1, RPA1, PJA1, PPEF1, TACO1, FKTN-AS1, CCZ1, CNTN2, ZNF527, MYOM3, CYB561, SLC29A1, LINC01829, PKN1, ENSG00000273046, MIR6821, ENSG00000229947, RNU7-183P, ENSG00000228225, RNA5SP477,
ENSG00000283234, CHIC2, SRSF2, CIAO1, USP21, LDHA, AC093072.1, AC079760.1, LSM7, GSTP1, TAF8, PPP3CB-AS1, ACOX1, NFE2L1, DYNC2I1, SMC4, UBE2L6, ENSG00000223774, RNVU1-27, MIR1250, SNTB2, PSRC1, RPS27P28, ENSG00000255166, NUDT16,
FBXL6, ECI2, CREBRF, ZFPM1, IPO5, RPL21P43, RNF19B, SEPTIN5, SCML1, SLFN5, ZNF580, U47924.2, CR1L, FCF1P3, PITX2, RN7SL203P, TLK2P2, MRPL32, MAK, AL353708.3, AVPI1, LOC112267969, LOC93429, SARNP, GNA11,
CYP4F12, PRR16, SLC28A1, NIBAN3, ENSG00000254562, ERICH1, ENSG00000236773, SEPTIN7P13, TFAP2C, LOC124904974, CDK5RAP2, ZNF205, NCBP1, TEX14BP, TXNL1, GLOD4, POLR3A, ZNF571, ZSCAN5A, MTCO3P15, PDCD4, AC073575.2, NINJ1, NUP160, JADE2,
ESAM-AS1, MANCR, AC012615.1, DNAJB11, SATB2, ENSG00000283679, CCL26, LINC01278, LRRC45, MIR3170, AC091563.1, ZEB1, SPEG, ENSG00000283619, CSRP1, AC080078.1, ENSG00000279744, CUTA, HNRNPUL2, MAPK7, STK24, MEI1, RN7SL160P, AC008966.2, AK2,
UBC, ERICH6-AS1, TNFRSF10A-DT, PTK2B, KCTD6, EIF4E2, RNASET2, MIR378A, TRIM62, STXBP6, SUPT5H, LMNTD1, GIPR, DCXR, SF3A1, NKAPD1, ENSG00000283403, XRCC6, AMZ2P1, PSMD7-DT, SCAF8, SEC14L5, RAB10, A2ML1, MIR320A,
DUSP11, F2RL3, NCOA7, KIRREL2, EOLA2-DT, ZNF598, EPM2A-DT, LOC101929413, ENSG00000261067, ATP5F1A, CHADL, AL138995.1, COMMD3, ENSG00000230216, HOXA6, AC118658.1, HNRNPA3, ENSG00000267552, RBM28, SUN2, TTYH2, SERPINA4, WWTR1, TPRG1, GPRC5A,
AC025048.1, EIF2D, INSIG1-DT, HSP90B2P, RN7SL605P, AC061961.1, ZNF280D, PPM1D, OR4F14P, SSU72-AS1, EXOC6, AC090115.1, AP002770.1, FGF7, EXTL2, AL354811.1, PPM1K, ENSG00000227634, ENSG00000258998, AP003692.1, ENSG00000281010, UBA1, DPY19L2P3, ENSG00000256206, RN7SL397P,
AP000439.3, ZNF17, LYAR, AC007656.2, SNTG2-AS1, BAG3, ENSG00000224727, R3HDM1, SEC61A1, CCNJ, AC007029.1, MOCS2-DT, TADA1, TFAP2E, NIP7, ENSG00000277986, NLRP3, ENSG00000267852, ENSG00000219681, LAMTOR5, AC027541.1, COL20A1, ZBED8L, SLC35D2, ZNF354A,
TIMM23B, EMP1, MIR3180-5, NUTM1, CRK, AC025437.4, ACBD3, PITPNM3, ENSG00000236751, AL583722.1, ENSG00000255296, MCM3, ENSG00000224963, ZNF829, AP3B2, RPEL1, H3C1, DUT, NCKIPSD, INTS3, TLK2, NUP205, RN7SL288P, GNB5, NUDCD1,
SVIL, SAA1, RHCE, PRPF6, CTBP1-DT, CDK3, MIR126, NFU1, ENSG00000272741, VAMP8, YAF2, KRTAP10-3, UBE2K, ADHFE1, OLFML2B, ENSG00000267764, CWF19L2, PNP, CEP104, AGO1, RNU7-159P, CYP4A11, AC104564.3, PDGFA, ZMYND10,
ENSG00000243498, PINX1, ENSG00000273432, CROCCP2, POLR2J3-UPK3BL2, KDR, ARSD, CHRNB1, ENSG00000228917, PIDD1, AC027290.1, R3HDM2-DT, TMLHE, ADCK1, TRIM44, PRO1804, JRK, MYBBP1A, TMED8, ADSL, AL139099.4, ZNF407-AS1, ZC3H11A, INSIG2, C22orf31,
IGLVIV-65, EXOC5, DDX39A, CD84, OTUD3, CDIP1, ENSG00000254099, SEC14L4, ENSG00000176912, CDC42EP3, TRMT11, AC011374.1, SDC4, ENSG00000270321, ASCC3, PTP4A2, ENSG00000236347, H4C5, OR5AC2, ZNF24, PROCR, COL21A1, MAFB, RPL34P18, PHPT1,
MRTO4, AC027644.3, PHF3, ENSG00000279407, TUBB6, SORT1, CIBAR1-DT, SLC8B1, AC007608.2, ENSG00000253618, ZIC3, RRP7A, RRN3P3, CHCHD4P1, EIF2B2, AC139493.2, SERPINF2, AC013480.1, PDHA1, PARPBP, PEX1, LOC105370969, RECQL5, AKNAD1, MMP23B,
AL157392.5, SH3RF3, MIR3178, RIMKLB, NT5C, RNF149, ADH4, HADH, ENSG00000269026, SMC2, NXT1, FGF12, TRMT10A, ENSG00000269476, KMT5B, PLCH1, BRD9P1, DENND6A-DT, ENSG00000236269, MCOLN2, ZNF546, METTL26, SLC25A4, ASH2L, OLFM1,
TSEN2, PSMA6, NRXN2, SEC31B, TSC22D1, AL121820.2, CKB, AC087045.2, P2RX7, LINC00968, HPS3, CSAD, AC103724.3, ENSG00000280265, ANKRD27, ABHD14A-ACY1, NME4, PREX1, ENSG00000283245, WDR75, ENSG00000264148, SASS6, ARL6IP6, ZNF892, PECAM1,
LIN52, ZNF589, PLLP, PHF21B, PAQR9, FKBP14, HDHD5, AC011498.6, CACNG2, ENSG00000229849, VNN3P, POR, SGMS1, MRPL16, FAM171A2, OXLD1, KANK3, MTATP6P1, FAM86B1, ENSG00000269711, ITGA9, FGFR3, IL9R, AL390719.2, KIF15,
STAG1, CT62, AL358613.2, SGSM3, HNRNPC, BTBD1, FAM167A, DVL3, MED14, RFXANK, AC008434.1, ZNF875, ENSG00000226952, ZNF770, AC104506.1, LINC01322, RNU2-32P, IGHV5-78, CAPZA2, RN7SL862P, ENSG00000259054, ENSG00000259685, ENSG00000233396, AKAP10, CERS2,
MFF, SNTG2, AOX1, LINC02944, BNIP1, AC133552.5, THAP2, AC005920.4, CSNK1G2, ENSG00000144785, SRP72P2, FDPS, RNU1-80P, PKNOX2, LINC01132, AARS1, ENSG00000270549, ENSG00000227666, ASTE1, SLMAP, KIF2C, MAPK9, STPG1, FOXA3, PLCB1-IT1,
SPACA9, GPR61, KLKB1, RCOR1, AC068724.1, SCRIB, INTS4, MTFR2, ZNF678, PALB2, NARS1, LOC105375781, GPHRA, ZC3H7A, ZFPM2, SCAF11, NPRL2, RNF121, FCGRT, AP000640.1, TMCC3, CEP290, BAZ1A, RBMS2, ENSG00000228327,
ENSG00000260905, INO80E, TAB1, ADAT1, ENSG00000250634, XKRX, AC020917.3, ZNF394, SLC8A2, ZNF271P, H1-4, SPART-AS1, LINC01547, CSGALNACT1, TFEB, ANKRD7, PRRC2C, PFKFB1, ENSG00000254262, OPRL1, SH3RF1, PSMD9, SLC2A2, ARPP21, MFSD2B,
PLPPR1, SNORD121B, AL022328.1, SYCE3, SNU13, ENSG00000261235, ACAA1, REEP6, AJUBA, MORN1, TTC4, IL6R, ENSG00000234025, GTF2H1, TMED5, FAM43A, FDFT1, MKRN3, MAP4K4, CHRNA4, LINC02901, CPNE2, CXXC5, EFCAB5, PCBP2,
H1-10, SAFB2, CECR2, LGALS8, GALK1, APMAP, ENSG00000230952, AC026471.5, STKLD1, PROCA1, RN7SL525P, ENSG00000164616, PATL2, C1RL, GNB4, SLC35A3, PPIP5K2, DCPH1, PSMD12, MELK, CCNI2, SLC43A3, RNU6-89P, FHOD3, GPALPP1,
ZGRF1, RN7SL216P, PTBP2, CARD6, PTCD1, MMACHC, ZNF318, DENND5B, KIAA1671, HYI, ENSG00000245958, GATM, LOC101929536, TRIB3, USB1, RN7SL362P, AC073657.1, SYCP2, MIR27B, SLC6A11, ZDHHC20, RPN1, GFRA1, ENSG00000246334, ZFP62,
PAXIP1, MCF2, ENSG00000225018, NR4A3, DCP1B, STPG3-AS1, AC118754.2, FAIM, ENSG00000243538, ENSG00000256007, AC010654.1, KLK10, RPL39, KLHL26, RHBDD1, MFAP3, CCDC74B, SLC7A8, OSBPL6, SEPTIN7, DMAC2L, CFH, ENSG00000266117, ENSG00000151067, AC114956.1,
NKX2-4, MIR6752, GSTCD, CCNT1, IQCK, CLDN25, ZFP57, MT-TV, AL353803.4, FBXO27, MRPL12, LOC124904642, KRT6B, RIMS3, FEZF1, ENSG00000255641, MIR3912, ENSG00000258086, TMEM230, SOS2, SPATA2, DHX40, PTENP1-AS, RNY3, NAP1L1,
ENSG00000260498, AC010401.1, FAHD1, RNU6-1147P, MIR365A, ENSG00000232142, AL158071.5, USF2, H2AC12, KIAA1191P2, LOC100419692, EPB41L5, TBC1D20, LINC02983, GPN3, AC015795.1, UTP15, EDIL3, TP53TG3GP, AC104461.1, GPSM2, LCORL, CCDC116, CHRD, SLC26A3,
ZNF519, PPP2R5E, OSBPL10, LOC100131496, PCDHGB4, TTC38, SCOC, ENSG00000270915, SMIM20, PRH1, ENSG00000227543, NEO1, RNA5SP429, MIR1972-1, RPSAP74, PPIB, HMGB3, HTT-AS, NOP9, A1CF, MISP3, LPIN2, YBEY, ZFYVE27, PAWRP1,
C16orf95-DT, MTUS1, NPHS1, ENSG00000280217, CD101-AS1, MID2, MAP2K4, ARID3A, PSMG3-AS1, OGFR, ZNF202, UBE2D1, SLC43A2, RNF20, MIR1915, ENSG00000237517, MPI, ARPC4, FAM111A-DT, AC010319.3, NUDT4, ZNF433, CD74, ESS2, EIF3E,
RBISP4, KIAA1755, FANCL, LINC01962, ENSG00000234772, PSAP, ENSG00000213926, BMP7, VARS2, FAU, TRIM50, TMEM105, RPL37A-DT, LINC01433, ENSG00000237130, AC002551.1, ANKEF1, EGR4, DENND3-AS1, PYCARD, MAVS, PTPRJ, CERS3, AC018521.2, NEFL,
MRGPRX1, LOC105370047, RBBP7, AP003096.1, ARFGAP2, AC243547.2, ZCCHC8, CHCHD2, MTCO2P24, ENSG00000248909, SPATA20, ENSG00000261437, KCNMA1-AS1, GPC1-AS1, AC007780.1, LYPLAL1-DT, KARS1P2, PPP2R2A, TRIQK, LCN12, PLAA, ZDHHC6, DYNC2LI1, LOC105374655, NID2,
LOC105374308, ZNF286A, EME2, PPME1, B4GALT1, RNA5SP334, KIFC3, LINC02579, PPARA, TK2, RASSF7, ASAP2, ENSG00000279935, HHATL, FAM110B, CHST14, ATAD5, CPD, NOSIP, SEC11C, PIGN, YIF1A, NALF2, CYP17A1-AS1, AL358790.1,
CBFB, SRCAP, COMMD6P1, CMAHP, LOC124907890, AC134772.1, KBTBD6-DT, AC025175.1, SPSB4, THRAP3, AL157400.3, ZBTB34, FCSK, NSUN2, TPP1, PWWP2B, ZNF692, TCP1, ENDOV, TERF2, RILPL2, RN7SL444P, JAG2, SHH, LOC124900333,
USP8, SP140L, AC242988.1, ENSG00000280893, ASB2, C2CD5, COX6B1P7, COG5, CENPN, ENSG00000253445, STON2, AC128709.3, DAP, OR3B1P, INSIG1, RPL9, DCK, RFT1, PDK3, ENSG00000213209, CDH24, TRIM39, ENSG00000259900, SLC16A9, NOC2L,
SPOP, CORO1C, ENSG00000248807, BCL11B, RARA, DHX36, ENSG00000266865, GMIP, STUB1-DT, ABL1, ENSG00000263345, RPL23AP18, DPYSL3, ENSG00000273189, RIMOC1, ASTL, GPR199P, PLEKHA5, ACTR3C, CTBP2, ENSG00000260285, COPRS, PNPLA4, MGST2, PRSS36,
ENSG00000244255, TRIM16L, THTPA, B4GALT4, TXNDC5, AL109614.1, ENSG00000234233, ABI2, ENSG00000277502, CREB5, RPL32P7, HYKK, CSTF3-DT, ENSG00000165121, BCRP3, KIAA1586, SLC25A14, LOC124900310, RPLP0P2, HMGB3P28, ZNF175, NAT16, VDAC3, CIPC, LOC124906194,
IFNGR1, SNRNP35, ZNF43, ENSG00000273571, NOL12, GCH1, POU6F2-AS1, ENSG00000254552, RAB30-DT, GSK3A, AL353732.1, ENSG00000241526, NFKBIA, PHLDB2, AL139099.1, LCAT, CLCN4, FOSL2, PPM1B, MAP1A, BTG2, FARSA, ENSG00000276805, ENSG00000250299, KANK2,
ENSG00000226445, METTL9, GLB1L3, AC008507.2, CYB5R3, AC100872.2, AC007036.1, URGCP-MRPS24, TMEM134, SYPL1, BMS1P1, SENP8, RPL7P52, MYBPC1, STK17B, RNU6-925P, PDCD10, NUFIP2, EDAR, VSIG10L, TP53TG5, RNU1-146P, PRR14, OAF, ERGIC1,
ENSG00000254483, GOLT1B, TAF5L, RPL31P24, MUC5B, ENSG00000259409, TTC12-DT, DGCR8, GLTPD2, ENSG00000259441, NAXD-AS1, UQCC3, LACTB2-AS1, ENSG00000249176, PELI3, LINC01409, AKAP9, ZNF234, KCNJ6, AC007881.3, TMEM125, ENSG00000163602, ENSG00000227482, AC079790.1, TRBV7-3,
ENSG00000240477, OOEP, RBM15-AS1, MPST, EGLN2, PKD2L2, RESF1, ENSG00000255007, PARP1, ZNF778, TRIM59-IFT80, C20orf202, RCHY1, ENSG00000258658, ADAM12, KIRREL3, GTSE1, ROMO1, RMI1, TRIM14, FCHO2, TDRKH, RAF1, TMEM18-DT, AC099313.1,
GCN1, GK, COPZ1, CHRM3-AS1, TBC1D5, RUNDC3B, RAPGEF3, PCDHB2, ATAD3C, SLC22A3, FGF2, DEFB1, THUMPD2, PRKD1, AL080276.2, RAB15, ENSG00000280530, AP5M1, AGMO, RABGEF1P1, OAT, PAN2, TLE3, CCDC33, CYP1B1,
CDK5RAP1, ENSG00000247324, LOC646012, ARRB1, IRAK2, ALDH3B1, GGTLC4P, GRAMD4, DAB2, ENSG00000236341, ENSG00000248794, SF3A2, IL10RA, PTDSS1, ZNF649, LOC124900555, SURF6, MTERF1, KCTD10, ENSG00000256632, TTC19, AP1G2, ELOA, KAT14, ENSG00000223725,
INPP5B, AL391095.3, GJC2, DCLRE1C, SAMM50, OR52E4, MIR6815, PLCG1-AS1, SNORD13, LTK, EIF2AK1, FAM89A, ZFAS1, PMAIP1, ABHD11, MROH7-TTC4, REG4, SNORD93, AL139161.1, ITPR3, PPP1R2, UTP3, ATG16L1, MBNL1-AS1, CLASP1,
AL133396.2, KCNK2, MAT1A, NDST1, CELA3B, ENSG00000226043, LOC730338, ZBTB33, U2SURP-AS1, LINC02649, GPATCH2, YME1L1, MED30, BCL2L12, IFRD1, FERMT1, EEF1D, PIGC, FUT6, UIMC1, SMAD3, GUCY1A2, S100A12, MRPL48, LOC105373888,
ENSG00000272721, PLAU, PRDX6, NMNAT1, NARF, ENSG00000258101, PYCR1, DYRK1A, MEF2A, PLS3-AS1, ANLN, HS3ST5, TEAD3, SIRPA, HOOK1, NEXN, NOVA1-DT, ZNF516-DT, MYORG, AC068580.1, LINC02149, RIMS2, ENSG00000224647, TNFAIP3, ENSG00000275381,
MIR6833, FAM184A, PPP4R2, DHRS1, LZTR1, ENSG00000230617, HECTD4, PAX8, ALPL, UTP4, ENSG00000249360, ZFTRAF1, ADAMTS19, WDR31, FMNL3, PSEN1, LINC01392, OSBPL5, RASSF8-AS1, FBXO48, EEF1AKMT1, ZNF232, RPS6KB1, SLC2A9-AS1, AC026458.2,
AC096996.2, ARHGAP29, C19orf81, EMC6, POLL, KRTAP19-9P, U8, SLC35F2, KCNK1, LTA4H, ENSG00000283197, ENSG00000232240, CLEC9A, PCAT19, MIR4487, ELOB, PEX13, AL365184.1, SPECC1-DT, SELENOO, AC007496.2, TCERG1, LINC00536, POC5, CLK2,
MNX1, MIR7843, LINC01443, LOC124904686, ENSG00000200649, RNU6-645P, TLE5, ENSG00000273252, MREG, LINC01910, RPL37P13, TNFAIP8, ENSG00000272815, MACF1, MIR9-1HG, AC012508.2, RNU7-1, RSPO3, ENSG00000262633, TSPAN10, TSHZ1, RPL7P28, IL12RB1, ZNF654, DMD,
CRTAM, TRAFD1, PKD1P6, AC128687.2, VWA5B2, SLC38A6, DAW1, HPCA, PRKCD, SMCO2, LINC01291, HPCAL1, RPS23P10, ENSG00000259905, CNTLN, ENSG00000262481, DHX37, AC007610.2, LOC124900409, ENSG00000196605, ENSG00000225302, AC092127.1, ZNF681, ALDH3B2, RAD54B,
NIF3L1, MIR767, ENSG00000257921, CNOT2, RNF8, VEZT, ZMIZ1, RPS25, SULT2B1, RUFY1, LINC02535, RAB35, SLC9A7, KAT5, PPP1R37, GRK6, MIR4503, AL136309.4, ST3GAL1, ENSG00000280211, ENSG00000253633, PCDH1, CIRSR, DNAJC1, ATF6,
LRRC61, RPRD1B, WDFY3-AS2, OR4C45, PEX10, ENSG00000267173, SPTSSA, AL353771.1, LOC102723701, ENKUR, ENSG00000233825, HOXC-AS1, PLA2G2C, DSE, RNF181, ENSG00000268510, AC025280.1, EIF2B5, GNPAT, AL023693.1, FXN, B4GALT5, ENSG00000234680, SESN2, NANOGP8,
IKBKE, ENSG00000237557, LINC02223, AMOTL2, AC017002.1, ZNF468, CRMP1, ZNF148, KHDRBS3, NOXA1, UBE2E3, MRPL37, PRKCZ-DT, MYL12A, MIR3661, AC026691.1, TUBGCP5, HAUS8, EEF2K, POP1, MUC1, C3orf80, AC023128.1, LINC00472, ENSG00000280744,
AP5Z1, AKAP5, AL158211.2, FKTN, C12orf57, KLF11, SPNS2, ANKRD13C-DT, ECD, PDCD11, EVA1C, CDH23-AS1, ENSG00000214265, ATP2A2, UGT2B11, HLA-E, PCYT2, CLTRN, NUMA1, SOCS1, TMEM147, YWHAZ, MATN1-AS1, DXO, GTF3C3,
TRUB2, GEMIN2, HIPK4, SLC6A20, ENSG00000243705, AL096677.2, ENSG00000254233, LINC01116, PDP1, AC105177.1, FCRLA, MRPL9, GMCL1, ATP13A3, BEAN1, NF2, CHMP4A, FRMD3, RPL15, EFCAB11, TSPAN6, RNU5F-8P, NRN1L, C5orf15, TNS4,
SEPHS2, GNAI1, AC103925.1, NHLRC2, FOXH1, RPS6KL1, ADAMTS10, MAIP1, ABR, B9D2, AL450344.3, MIR5091, HFM1, HOGA1, MAGOH, ALG1L10P, LOC124900504, TRIM8, S100A4, TRBV14, AC019254.1, KLF7, TNS2, GLG1, PTENP1,
ENSG00000248461, ENSG00000258665, SRSF3, AMOTL1, ENSG00000230091, RPS16P1, BCL9, AZGP1P1, ENSG00000279066, MTG1, PMF1, ENSG00000227589, ENSG00000235159, TDRD3, S100A1, FADD, RNU6-986P, ZNF592, LAMTOR2, WIPI2, ARL16, SNX6, MIR22HG, GLYR1, ATP5F1C,
HTRA2, Z99572.1, LACTBL1, C9orf40, ITGA3, HYLS1, DAG1, GORAB, AGFG1, PROX1-AS1, ZNF783, RPL17P39, CRLS1, SMPD4BP, AC008840.1, SNAPC5, MOSMO, LINC00616, AC126407.1, NECAB3, ASIC2, OTUD7B, DNAJC27-AS1, ENSG00000249249, PLPP5,
TAFAZZIN, MEIOB, AC006116.9, ZFP69, UBIAD1, SCT, IDO1, RNA5SP181, TIPRL, MS4A1, NR3C1, DDX60L, CLTA, AL157392.3, TNS3, POLM, TUBB, BRINP2, HDAC10, EFNA4, ORC6, ZNF28, HLF, POT1, BMP2,
PHKB, SIPA1L1, RPL22P19, PDZD7, C1orf159, AL162171.1, LNPEP, C2CD4B, TMEM50B, MGST1, DNAJB14, VNN2, GDI1, ENSG00000238058, AGO4, GGT7, AC016876.3, AL033384.2, MAD2L1BP, SLC5A3, RN7SL598P, ENSG00000269533, E2F4, SMG1P3, GABARAP,
ENSG00000226386, MAL2, ENSG00000260778, CERS6, ENSG00000280166, NEK10, IRF7, PSMD1, WBP1, MAPK1, GCGR, CYP51A1-AS1, ARHGAP15, XKR5, LHX4, GPR176, PPM1H, ENSG00000260395, ENSG00000275437, LOC112268018, SYNE2, INSM2, ADGRF3, IGLV2-28, TYW1,
LINC02305, GPBP1L1, UTP23, DPM1, ANAPC15, KHK, LOC124900522, AL512283.1, LMAN1L, SIX4, BRD10, ENSG00000266997, MTF2, BTBD2, AL157709.1, SNX31, TRIM25, PTGDR2, NPTX1, NR6A1, MIR3928, DNPH1, BCAR1, ANKRD42-DT, AKR1B1,
RNVU1-19, STAC, ENSG00000226779, MLH1, PRADC1, ENSG00000254456, GTF3C2, AC008738.7, ACKR2, TEX9, GJC3, SLC2A4RG, RBM39, ENPP4, AC087477.5, POLR3D, LOC101928994, RFX4, NCAPH2, SLC12A9, MIR1243, ENSG00000225640, ENSG00000271498, AL353747.2, ENSG00000249141,
SCN1B, ENSG00000253528, ADAR, YES1, SC5D, ARHGEF17-AS1, OR4F13P, SLC1A3-AS1, FBXL8, ENSG00000279747, DCAF12, ENSG00000264093, LINC01270, AP002478.2, NAA40, MRPL39, NIPBL, CENPC, HSPB1, CAV2, ACER2, CEP57, SKIL, SNORD65, ENSG00000265179,
LIX1L-AS1, TTLL13, AC105390.1, PLEKHN1, ANKRD26, MT-TG, TRAV36DV7, ENSG00000279650, DDX3P2, RPL32P27, PRPF4, TAS2R12P, ENSG00000251516, TGS1, RPRM, ZCWPW1, CNOT12, METTL2A, HIC1, TIMM8B, CINP, MAU2, LINC02253, COX4I1, EXOG,
SEZ6L2, PTGES3L, AC026785.3, DNAH3, MMS19, CERS5, RNU6-945P, TMEM214, ENSG00000266913, ZFP36, ENSG00000261439, HSPA1B, H2BC5, ENSG00000263370, SUSD6, SRD5A3, SMG1P5, DISC1, ENSG00000272146, BHLHE41, MAPK8IP2, FRMD4B, RNF223, TAS2R3, ZNF609,
ENSG00000180385, ENSG00000270069, MORN5, WDR36, ENSG00000228616, ADAM15, MIR6790, MAP3K8, THAP9-AS1, PLAC9P1, CUL1, RNA5SP469, ANXA10, C1R, PLIN4, SPAG4, TTF2, ENSG00000231529, TMPRSS7, ST13, CIBAR1, PLSCR5, ENSG00000231703, ENSG00000159216, HSD17B3-AS1,
DUSP5, ENSG00000249967, RN7SKP207, AC112220.2, ZPBP, PRDX5, TRIM56, GAK, AC009686.1, RAB20, LOC101927259, AP000692.2, AC008088.1, ACIN1, FASTK, CPSF6, HSPBAP1, MIR7157, ENSG00000255983, ZNF799, PRDX1, ANKRD10, ENSG00000278593, AL139246.4, SDAD1,
NECAP1, FAM185A, TYSND1, PAIP2, PSMD14, RPL23AP10, FARSB, PDE4D, ICAM1, GIMAP8, CD320, SNRPD3, VIPAS39, ENSG00000217314, BUD31, FDXR, ZSCAN31, MCCC1, ENSG00000256164, ENSG00000263682, AFTPH, LRRC14, FOXN2, CNTNAP3, ENSG00000279789,
FBH1, ECI1, RBM34, ENSG00000258153, AC133528.1, ADM2, ENSG00000236030, TTC14, CCL22, PLOD2, SLC16A3, SLC25A23, AHDC1, CHST9, HNRNPL, MIR8073, HEY1, NKX3-2, RN7SL413P, EVX1-AS, LINC02139, AC092431.1, DCTN2, UNK, TOMM40L,
TOR1AIP1, SNORD95, LOC124908064, ACAD9, SEC24D, OTOP2, INAFM1, PPP1R13L, TMEM52B, ABCC4, DCBLD2, GAPDH, ZNF91, SNHG17, TRAF3IP2, ODAM, USP34, SPOCD1, ENSG00000237923, LERFS, ENSG00000277782, CAPN12, ENSG00000219150, CLEC2A, SH3BP5,
TMEM128, RAB22A, AL049840.4, LAT2, AIRIM, H2AX, SOCS3, SCN9A, ATG2A, RNVU1-28, COQ10A, HOXB5, AC009229.2, PLK3, AC127496.5, PLA1A, RHBDL2, RNU6-1093P, GTF2IRD1P1, VASP, ENSG00000259687, HAP1, KLF10, ENSG00000215905, MISO1,
KRTAP5-10, NPEPPS, CTDP1, MIR200CHG, POLB, TLE1, ENSG00000274322, PEPD, GRHL2-DT, ELAC1, ENSG00000249216, FAM216A, UGT8, RN7SL668P, AC008897.2, MKLN1, AC012615.4, ENSG00000230309, YWHAG, ATAD2B, C2CD2, DPY19L2P2, RANBP10, ENSG00000228393, STAG3L4,
MT-TA, DPM3, MRPL53P1, ENSG00000255136, SUPT16H, RFC3P1, BLOC1S5, RPL18A, MBNL3, CPNE8, GPKOW, SNHG3, ZBTB9, NUMA1-AS1, TUBGCP4, LOC105379051, CDK10, ENSG00000280671, SNORA68, UBXN7-AS1, IRGQ, MIR5684, ZNF772, LINC00870, ERVK3-1,
NSD2, LOC105375977, SLC26A11, FUT2, PET117, DNA2, ZNF426-DT, CCDC196, SYVN1, LINC00640, FFAR3, TIMP1, PELI2, NANOS1, SKOR1-AS1, LINC02594, AP1M2, PANK1, ZNF74, HSPE1, ENSG00000229036, SNRNP27, GRAMD2B, PDXP, SLC36A3,
MPC2, ENSG00000259863, FRY, ENSG00000238123, ENSG00000279253, SAR1A, AC254629.1, TRNT1, MEN1, ADH5, LOC107984948, TRHDE, STXBP5L, ENSG00000253834, ACACA, USP9X, MED31, AC078852.1, EPHA2, AC079584.2, RPS18P5, AC084116.1, RBMS3, MINDY2, ESRP1,
ZNF324, GDI2, LAMB3, TMEM98, ATPAF1, TBXAS1, ENSG00000206417, EMC3, FAM110C, AL590867.1, ABCB10, ZC3H13, SH3TC2-DT, ENSG00000251304, VAPA, ISL1, AL392172.1, DEFB121, PROX2, SLC9B2, RPL9P32, HTR3D, GTF2A2, ACER3, FBXO41,
DBIL5P, MTARC2, OR7E14P, ENSG00000264057, LINC02453, AC009570.1, ENSG00000206120, TBC1D2B, TRIM27, RPL34P31, PLAAT4, AC092941.1, PRIM1, ALAD, DNAI4, ENSG00000277755, ENSG00000168852, QARS1, TDP2, ZNF789, PEMT, TRIM54, MRNIP, TCAF1, GASK1B,
RECK, DPCD, MIR6754, SPINT1, GIHCG, NUCKS1P1, KPNB1-DT, GALNT12, PCYOX1, RPSAP31, AKAP13, AC034102.3, SYN3, SDHB, KIAA1328, AC135178.4, HEPACAM2, MRPL1, PPDPF, LINC00654, PRSS23, MESD, AL078587.1, WDR43, TNNT2,
RNF141, CCDC171, NTAQ1, SCMH1-DT, ENSG00000214559, WSB1, CPSF1, TPPP, LINC01600, SULT2A1, CTDSPL, MIR331, RPS20P25, FAM174B, ENSG00000260007, RPL36P20, VPS26B, ZNF584, RAPGEF2, MIR3193, ENSG00000233528, ETFDH, TTC32, TMEM150C, PALM,
RNF182, DDX19B, ENSG00000279809, ENSG00000204860, ENSG00000281162, TPI1, SNORD74B, AC092068.2, RDH13, ZNF101, PPIL4, TRBV30, TSSK2, HSPA13, AL592166.1, ENSG00000226744, HACE1, LMX1B, SLC25A36, ELAPOR1, AL162151.1, ZMAT2, AC073655.1, AL390866.1, CXCL13,
AL592430.2, MIR3135B, CLPTM1, CTSS, ENSG00000234811, KIF27, AL096701.3, JARID2-AS1, TBX1, ENSG00000273596, GABRP, AC007991.3, AL035045.1, RNU7-70P, ENSG00000225513, EMD, TRPV3, AP1B1, PTPRE, ZNF833P, ENSG00000252569, ZNF740, FPR1, AC009126.1, MMADHC,
AL353651.1, NAPA, AC007938.1, OR2F2, TBX6, UVRAG, FSTL4, B3GNT7, SOCS5, RDUR, STN1, AL360270.3, CHP1, SMOC1, METRN, IMPA1, AC009309.1, NRBP1, LOC644335, ZBTB24, RNF144B, NES, ZSCAN32, CELF4, GABRG2,
ENSG00000169084, EDA, ENSG00000243744, FAABTP, MBP, SLC29A4, TEX14, MKRN1, PLG, ZDHHC11, FENDRR, ARHGEF2-AS1, RAD51AP1, MIER3, CERS4, RNA5SP301, CELA3A, RAD9A, STAR, HTRA1, LPCAT2, ASPNAT, BORCS5, TGFBI, ENSG00000186854,
RPL17, SNF8, KLRG2, RNU6-874P, ENSG00000277349, VPS9D1-AS1, LOC124903667, SRM, MCTS1, FREM2, NUDT6, OGT, EFTUD2, SH2D3C, GLTC1, ELN, ENSG00000264066, L3MBTL2, ZNF600, RIBC1, SNORA26, DDB2, ENSG00000250612, RNA5SP276, ENSG00000150526,
PAQR9-AS1, ENSG00000270299, MSI1, LINC02800, ENSG00000241721, SPIN1, TRIR, ZNF134, WTAP, C1RL-AS1, ABCC12, RPL23AP79, ABCG1, LTBP3, KBTBD11, UQCRB-AS1, DIO3OS, LRRC4C, AGBL3, RHOJ, LSMEM2, ROR2, PIP4K2C, ANKMY2, AC093424.1,
CDK8, HMGB1P44, TRERF1, UBE2F, TXNDC15, ACSM2B, TRAJ3, MCF2L2, ENSG00000274934, ENSG00000264663, SPAG5, SNORD27, NTM, ANAPC4, ENSG00000236355, AC008738.5, EIF4G3, MIR3180-4, CENPI, AC022336.2, MIR210HG, SYNJ2BP, RPPH1, MAN1C1, C6orf52,
IL6ST-DT, TMBIM4, ENSG00000136315, ENSG00000249540, CRAT, VAV2, EMC1, LRRC51, SDHD, SRSF4, ELP5, ENSG00000278050, GLI4, ARVCF, CCDC178, ALKBH7, SERPINA7, LOC124900372, SRP54, CCNF, SNORD58B, LINC01342, EXOSC3, RNU4-37P, ENSG00000223485,
COX8A, RBM42, DRG2, CNGB1, FKBP3, DNAAF8, MTCO2P33, ZIK1, LINC03235, SCIN, TP53I3, GATD1, HRH1, RN7SL846P, RBM41, LOC100507562, OCIAD1, ZNF343, MTR, DIRAS1, LOC124900562, FAM171B, ZNF84, UBALD2, LINC00609

Factor: GATAD2A (GATA zinc finger domain containing 2A)
